Organism: Mus musculus (genes given as human orthologs)
Source: Harmonizome dataset MPO Gene-Phenotype Associations
Set type: phenotype
Association: gene-phenotype associations from phenotyping studies of knockout mice
Measurement: association by various assays depending on phenotype

Genes (469):
ABCB1, ABHD12, ACAN, ACD, ACHE, ACSL4, ACTG1, ADGRB1, ADGRV1, AFF3, AGAP1, AGTPBP1, AHR, ALDH1A2, ALG10, ALMS1, ANKH, ANP32B, AP3B1, AP3B2, AP3D1, APAF1, APOE, AQP4, ARSA,
ARSB, ASIC2, ASIC3, ATF2, ATG4B, ATG5, ATOH1, ATP2B2, ATP6V0A4, ATP8A2, ATP8B1, AXIN1, BARHL1, BBS1, BBS4, BCL2, BDNF, BLOC1S3, BLOC1S5, BLOC1S6, BMP4, BMP5, BMP7, BMPER, BSN,
CA8, CACNA1D, CACNG2, CALCB, CASP3, CBL, CBY1, CCDC33, CDH23, CDKN1B, CDKN2D, CDO1, CEACAM16, CELSR1, CHD7, CHRD, CHRNA10, CHRNA9, CHUK, CIB2, CISD2, CKMT1A, CLDN11, CLDN14, CLDN9,
CLEC16A, CLIC5, CLRN1, COCH, COL11A1, COL11A2, COL1A1, COL2A1, COL4A3, COL4A4, COL9A1, CPLX1, CRKL, CS, CSF1, CSF1R, CSK, CSNK2A1, CTNNA2, CTNNB1, CTSV, CYBA, CYP19A1, CYS1, DCHS1,
DDR1, DLX1, DLX2, DLX5, DLX6, DMD, DNAH5, DNAJC5, DNM1, DPCD, DUOX2, DUSP6, DVL3, E2F4, ECE1, EDARADD, EDN1, EDNRA, EDNRB, EFNB1, EFNB2, EGFR, EIF3C, ELMOD1, EMX2,
ENPP1, EPHB2, EPS8, EPS8L1, EPS8L2, ESPN, ESR2, EYA1, EYA4, FAM107B, FAM20C, FAS, FAT4, FBLN1, FBXO11, FBXO2, FGF10, FGF20, FGF3, FGF9, FGFR1, FGFR2, FGFR3, FIGN, FLG,
FOLR1, FOS, FOXC2, FOXI1, FOXI3, FOXN1, FOXP2, FOXP3, FREM2, FSCN2, FUZ, FZD4, GABRA5, GABRB2, GABRB3, GAS1, GATA3, GBX2, GDF6, GFI1, GIPC3, GJA1, GJB6, GJC3, GLI2,
GLI3, GNA11, GNAQ, GNAS, GPX1, GRB2, GRID1, GRID2, GRXCR1, GSC, GSDME, GUSB, HAND2, HAPLN1, HCN2, HES1, HES5, HESX1, HIC1, HMGA2, HMX1, HMX2, HMX3, HOXA1, HOXA2,
HOXA5, HOXB2, HPN, HPS1, HPS4, HPS5, HPS6, HR, HSPG2, HTT, IDUA, IFT88, IGF1, IGF1R, IL17RD, IL22, ILDR1, IREB2, IRF6, IRS1, ISL1, ITGA8, JAG1, JAG2, JAK1,
KAT6B, KCNA1, KCNA10, KCNJ10, KCNMA1, KCNQ1, KCNQ4, KDF1, KIF27, KIT, KITLG, KLC2, KLHL18, KMT2A, KRT10, KRT2, LAMA2, LAMC2, LARGE1, LHFPL2, LHFPL5, LMNA, LMO4, LMX1A, LOC102723475,
LOXHD1, LRIG1, LRIG2, LRIG3, LRP2, LRP6, LRRC4, LRTOMT, LYST, MAFB, MAN2B1, MAP1A, MARVELD2, MBP, MC1R, MCOLN3, MCPH1, MDK, MECOM, MECP2, MED11, METTL24, MIR96, MITF, MKKS,
MKS1, MMP14, MPV17, MSRB3, MSX1, MSX2, MUC5B, MYD88, MYH9, MYO15A, MYO1C, MYO3A, MYO5A, MYO6, MYO7A, NABP2, NAGLU, NCOA3, NDP, NDST1, NFIX, NFKB1, NGFR, NIPBL, NKX3-2,
NOG, NOS1AP, NOTCH1, NOTCH3, NOX3, NOXO1, NPR3, NPTN, NR2F1, NR4A3, NTN1, NTNG2, NTRK2, NTRK3, OC90, OCA2, OCM, OGFOD3, OPRL1, OSR2, OTOA, OTOF, OTOG, OTOP1, OTOS,
OTX1, OTX2, OVOL2, PARP1, PAX2, PAX3, PAX6, PAX8, PAX9, PBX1, PCDH15, PDZD7, PEX3, PGAP1, PHEX, PHF20, PIAS2, PITPNM1, PITX1, PJVK, PLA2G3, PLAU, PMP22, POLG, POLH,
POU3F3, POU3F4, POU4F3, PRKRA, PRRX1, PSAP, PSTPIP2, PTK7, PTN, PTPN11, PTPRQ, QKI, RAG1, RARA, RDH10, RDX, RERE, RGN, RND3, ROR2, RPL27A, RPL38, RSPO2, S1PR2, SALL1,
SALL4, SCARB2, SCN8A, SCRIB, SEC24B, SF3B2, SFN, SFSWAP, SH3PXD2B, SHH, SIRT1, SIX1, SLC12A2, SLC12A6, SLC12A7, SLC17A5, SLC17A8, SLC19A2, SLC1A3, SLC24A5, SLC25A21, SLC26A4, SLC26A5, SLC30A4, SLC4A11,
SLC4A2, SLC4A7, SLITRK6, SNAP25, SOBP, SOD1, SOX2, SPNS2, SPRY2, SPTBN1, SPTBN4, SRRM4, STK36, STRC, SUN1, SYNE4, SYNJ2, TBX1, TBX10, TBX15, TCF15, TCF4, TCOF1, TECTA, TECTB,
TFAP2A, TGFB2, TGIF1, THRA, THRB, TMC1, TMC2, TMIE, TMPRSS3, TNFRSF11B, TP73, TPO, TRAM2, TRIOBP, TRPA1, TRPV4, TSHR, TSHZ1, TSPAN12, TTLL1, TUB, TWIST2, TWSG1, TYRP1, UBE3B,
UCN, ULK4, USH1C, USH1G, USH2A, VANGL1, VANGL2, VDR, WDPCP, WDR1, WDR19, WDTC1, WHRN, WNT1, WNT5A, ZCCHC14, ZEB1, ZIC3, ZNF24

Set: hearing/vestibular/ear phenotype
Link: http://www.informatics.jax.org/searches/Phat.cgi?id=MP:0005377
